Organism: Homo sapiens
Source: DisGeNET, all sources
Class: Disease or Syndrome

Score 0.1 to 0.3 (8):
- CX3CR1 (C-X3-C motif chemokine receptor 1)
- NOS3 (nitric oxide synthase 3)
- EDN1 (endothelin 1)
- EDNRB (endothelin receptor type B)
- HMOX1 (heme oxygenase 1)
- CX3CL1 (C-X3-C motif chemokine ligand 1)
- TNF (tumor necrosis factor)
- VEGFA (vascular endothelial growth factor A)

Score below 0.1, mostly text-mined (21):
ALB, SERPINE1, ANXA2, CAV1, CDC42, GBA1, GBA1LP, GDF2, CXCR2, NAA10, MMP2, MMP9, PGF, PTEN, PTGS2, CCL2, CXCL12, SOD3, TEK, MIR144, MIR196A2

Disease: Hepatopulmonary Syndrome
UMLS: C0600452
